SLCO1A2 (Homo sapiens): relations recorded in curated interaction databases

SLCO1A2 interacts with ADAMTS1 (BioGRID) [PMID 33961781]; ADIPOQ (BioGRID) [PMID 33961781]; ARMC8 (BioGRID) [PMID 28514442, 33961781]; BCAN (BioGRID) [PMID 33961781]; BTLA (BioGRID) [PMID 33961781]; BTNL2 (BioGRID) [PMID 33961781]; C1QB (BioGRID) [PMID 33961781]; CA6 (BioGRID) [PMID 33961781]; CALR (BioGRID) [PMID 33961781]; CBLN4 (BioGRID) [PMID 33961781]; CCL3 (BioGRID) [PMID 33961781]; CFC1 (BioGRID) [PMID 33961781]; CFH (BioGRID) [PMID 34943047]; CHRD (BioGRID) [PMID 11260715]; CLIP1 (BioGRID) [PMID 28514442, 33961781]; CRISP2 (BioGRID) [PMID 33961781]; CST11 (BioGRID) [PMID 33961781]; CSTF1 (BioGRID) [PMID 28514442, 33961781]; CSTF3 (BioGRID) [PMID 28514442, 33961781]; DEFA1 (BioGRID) [PMID 28514442, 33961781]; DEFA1B (BioGRID) [PMID 28514442, 33961781]; DNAJB9 (BioGRID) [PMID 33961781]; DNASE1L1 (BioGRID) [PMID 33961781]; DVL2 (BioGRID) [PMID 34299191]; EDN3 (BioGRID) [PMID 33961781].
SLCO1A2 interacts with EEA1 (BioGRID) [PMID 28514442]; ELSPBP1 (BioGRID) [PMID 33961781]; EPHA7 (BioGRID) [PMID 33961781]; EPHA8 (BioGRID) [PMID 33961781]; FBXO2 (BioGRID) [PMID 33961781]; FIBIN (BioGRID) [PMID 33961781]; FSTL4 (BioGRID) [PMID 33961781]; GEM (BioGRID) [PMID 18624398]; GGH (BioGRID) [PMID 33961781]; GID4 (BioGRID) [PMID 28514442, 33961781]; GID8 (BioGRID) [PMID 28514442, 33961781]; GOLGA4 (BioGRID) [PMID 28514442, 33961781]; GPIHBP1 (BioGRID) [PMID 33961781]; GREM2 (BioGRID) [PMID 33961781]; HNRNPH1 (BioGRID) [PMID 26760575]; HSPA5 (BioGRID) [PMID 28514442, 33961781]; IGFBP4 (BioGRID) [PMID 33961781]; IL5RA (BioGRID) [PMID 33961781]; INA (BioGRID) [PMID 28514442]; KIF2C (BioGRID) [PMID 28514442, 33961781]; KIF5A (BioGRID) [PMID 28514442, 33961781]; KLHL22 (BioGRID) [PMID 33961781]; KLK15 (BioGRID) [PMID 33961781]; KLK2 (BioGRID) [PMID 33961781]; LCN6 (BioGRID) [PMID 33961781].
SLCO1A2 interacts with LLCFC1 (BioGRID) [PMID 33961781]; LY86 (BioGRID) [PMID 33961781]; LYPD4 (BioGRID) [PMID 33961781]; LYZL1 (BioGRID) [PMID 33961781]; MAD1L1 (BioGRID) [PMID 28514442, 33961781]; MAEA (BioGRID) [PMID 28514442, 33961781]; MFAP4 (BioGRID) [PMID 33961781]; MKLN1 (BioGRID) [PMID 28514442, 33961781]; MRE11 (BioGRID) [PMID 28514442, 33961781]; MSMB (BioGRID) [PMID 33961781]; MSTN (BioGRID) [PMID 33961781]; MYCN (BioGRID) [PMID 35013218]; NBN (BioGRID) [PMID 28514442, 33961781]; NCAPD2 (BioGRID) [PMID 28514442, 33961781]; NCAPG (BioGRID) [PMID 28514442, 33961781]; NCR3 (BioGRID) [PMID 33961781]; NHERF1 (HPRD) [PMID 15553237]; NHERF2 (HPRD) [PMID 15553237]; NHERF4 (HPRD) [PMID 15553237]; OIT3 (BioGRID) [PMID 33961781]; OS9 (BioGRID) [PMID 33961781]; PAEP (BioGRID) [PMID 33961781]; PDGFRA (BioGRID) [PMID 33961781]; PDZK1 (HPRD) [PMID 15553237]; PI15 (BioGRID) [PMID 33961781].
SLCO1A2 interacts with POGLUT2 (BioGRID) [PMID 28514442, 33961781]; POGLUT3 (BioGRID) [PMID 28514442, 33961781]; PON2 (BioGRID) [PMID 33961781]; PRG2 (BioGRID) [PMID 33961781]; PRKACB (BioGRID) [PMID 28514442, 33961781]; PRKAR1B (BioGRID) [PMID 33961781]; PRSS2 (BioGRID) [PMID 33961781]; RAD21 (BioGRID) [PMID 28514442, 33961781]; RAD50 (BioGRID) [PMID 28514442, 33961781]; RANBP10 (BioGRID) [PMID 28514442, 33961781]; RANBP9 (BioGRID) [PMID 28514442, 33961781]; RMND5A (BioGRID) [PMID 28514442, 33961781]; RMND5B (BioGRID) [PMID 28514442, 33961781]; SCGB2A2 (BioGRID) [PMID 33961781]; SDF2 (BioGRID) [PMID 33961781]; SDF2L1 (BioGRID) [PMID 28514442, 33961781]; SLURP1 (BioGRID) [PMID 33961781]; SMC2 (BioGRID) [PMID 28514442, 33961781]; TGOLN2 (BioGRID) [PMID 35696571]; TLL1 (BioGRID) [PMID 28514442, 33961781]; TLL2 (BioGRID) [PMID 28514442, 33961781]; TP53 (BioGRID) [PMID 18624398]; TRGV3 (BioGRID) [PMID 33961781]; WDR25 (BioGRID) [PMID 33961781]; WDR26 (BioGRID) [PMID 28514442, 33961781].
SLCO1A2 interacts with ZMYND19 (BioGRID) [PMID 28514442, 33961781]; ZNF213 (BioGRID) [PMID 33961781].